DGIdb Drug Targets 2026
Organism: Homo sapiens
Source: Harmonizome
Sets of proteins targeted by drugs by data aggregation

SLM6071469: SPHK2, SPHK1
GLYCOPYRRONIUM BROMIDE: CHRM3, ADRB2, CHRM1
QUINAPRIL HYDROCHLORIDE: AGT, MYC, JUN, ACE, GMNN
A-967079: TRPA1
GEOPYXIN A: SMAD3, ATXN2
XALIPRODEN: HTR1A
  A tetrahydropyridine that has formula C24H22F3N. (Chemical Entities of Biological Interest Ontology, CHEBI_48520)
PDGF RECEPTOR TYROSINE KINASE INHIBITOR IV: PDGFRB
PEGYLATED SN-38 CONJUGATE PLX038: ATM
SB 218795: TACR3, TSHR, CYP1A2, CYP3A4
QUARFLOXIN: NUCLEOLIN, BRCA2, BRCA1
AVN-944: IMPDH2, IMPDH1
5-DEMETHYLNOBILETIN: ALDH1A1
COMPOUND 12 [PMID: 26238322]: ADRA1B
POLY(I:C): TLR3
  A mismatched double-stranded RNA with one strand being a polymer of inosinic acid, the other a polymer of cytidylic acid. (Chemical Entities of Biological Interest Ontology, CHEBI_84491)
COMPOUND 12 [PMID: 12723943]: BDKRB1
NAFTIFINE HYDROCHLORIDE: ATM
CHEMBL:CHEMBL600090: RAB9A, ATAD5
JNJ-64264681: TEC, BMX, BLK, BTK
CHEMBL:CHEMBL27768: RASGRP3, PRKCE, PRKCA, PRKCD, ATAD5
PI-HEXATOXIN-HI1A: ASIC1
CHEMBL:CHEMBL584849: APOBEC3F, APOBEC3G
ENTOSPLETINIB: CBL, SYK, FLT3
CDC2-LIKE KINASE INHIBITOR: CLK1, CLK2, DYRK1A
AFLOQUALONE: AR
3-METHYLCHOLANTHRENE: AHR, THRB, MAPT, NFE2L2
VUF8507: ADORA3
DICHLOROISOPROTERENOL: ADRB1, ADRB2
DICLAZURIL: USP1, VDR
TANOMASTAT: MMP2
D[VAL4,DARG8]VP: AVPR2
